PMC8787950-13073 2022 1011 MOESM3 ESM.xlsx-VP-Down-Genes Down-Regulated In The Low Vs High V Parahaemolyticus Count Group
Homo sapiens, Enrichr library Rummagene signatures

Study: PMC8787950
Set type: gene sets mined from supplementary tables of open-access papers
Resource: https://rummagene.com/

Labelled down (963):
ANKRD2, ITGA5, PRRT1, NDN, CIB4, SIX2, ANGPT1, FAM167A, ITM2C, SSTR5, LGI4, CA14, CNRIP1, GSTP1, ART5, NALF1, IFT57, FOSL1, ME1, POU3F3, RGS5, VWA1, ULBP3, FHL5, MPP2,
MYL1, CHRNE, CARTPT, PLCD3, LDLRAD2, PPP1R3G, CRYGN, RARRES2, CBX6, ADRA2B, DBNDD2, EMILIN3, OPCML, CHD5, NAT2, S100A5, PLP2, DPT, ADH1A, RRAS, EFEMP2, PNCK, PEG10, LYVE1, HOXB2,
SYNPO2, MYLK, KLHL40, PSD2, FAM229B, ASB2, IFITM2, TAGLN3, HRCT1, SVIL, ILK, BNC2, ADRA1D, FOXL1, KCNK3, TRIM9, SRL, STK26, TPSB2, MSRB1, TMEM61, ACTC1, TWIST2, KIF5A, DKK1,
TSPYL5, DAB1, DMC1, CITED4, VCL, NEURL1B, ACTA2, AOX1, GJA1, ITGA7, ASB12, TMEM158, VEGFA, COL6A2, PODN, COL9A3, SV2B, TCEAL7, BMP7, TBX4, NRXN3, CCM2L, PRPH, APOBEC3G, LRRTM3,
HRH2, SYT11, ALPL, FXYD1, MYOZ3, GJB5, RIN1, ANO5, PLXNA4, TPSAB1, KCNN3, CYP19A1, MGARP, APLP1, EPO, S100A4, SLC8A1, ITM2A, CAP2, EYA4, C1QTNF1, RBM24, ADAMTS15, TMTC1, NAP1L3,
ZCCHC12, PGRMC1, IQCJ-SCHIP1, TMEM179, LCN10, B4GALNT1, EVX1, LRRTM1, PPP1R1A, FGF10, RFPL1, TMDD1, LINGO2, SUSD2, ANO4, CALML3, CNN1, PLP1, CFC1, CPNE6, DNAJB4, TNFRSF10B, TNS1, SLC22A17, SLC5A8,
KLK1, PTX3, TMEM200B, OVCA2, SNPH, USP2, TUBA1A, ASPNAT, UBTD1, AHNAK2, COCH, FGF2, SYDE1, ATP1B2, CTSG, GRK5, C1QL4, SORBS1, MME, PCYT1B, EPHA5, MYOCD, CCR10, SOX15, WNT6,
SLC16A5, STAC, PSCA, PGM1, SMIM10, BHMT2, TTBK1, ZCCHC18, MEOX2, RFPL4A, CRABP1, TMOD1, IFI27, CA3, SLC2A4, ADGRA2, PPP1R3C, HMGCLL1, FHOD3, RPE65, ESPNL, PCDH18, HACD1, PMP22, SYT4,
CAVIN1, PTGES3L-AARSD1, CAVIN3, ADGRB3, PRDM8, FLNA, PEG3, S100B, RASL12, TNFRSF10A, SMPX, KHDC1L, KCNQ4, SLC7A4, MPO, TENT5B, GSN, ANGPTL1, PPP1R12B, ATP2B3, C1QTNF4, S100A6, SORCS3, CDC42EP3, COL4A1,
LGALS1, HCFC1R1, ARSI, SMTNL2, CRIP3, SOX30, COL23A1, GALNT13, GFRA3, EFNA3, SULT1E1, LGR5, ZNF488, FCGBP, TDRD12, PDLIM3, CD300LG, DLX3, CAVIN2, NRM, EMILIN1, CHRM2, MAGEE1, RBPMS2, LYNX1-SLURP2,
PLAC9, RNASE1, PALLD, SLC6A19, ASTN1, RIMS4, GPR62, PTGER3, BDNF, FRMD7, EFHC2, MAP1A, HIPK4, FILIP1L, PCDH10, SYNDIG1L, COL9A2, SGCG, GSTM3, PYGM, IGLL1, SPATA22, FOLR1, ZNF185, KCNAB1,
IGLL5, RIMS3, ADH1B, FOXF1, TMEM132B, APOBEC3D, PCSK1N, TINAGL1, ANKRD65, GNAZ, COL14A1, HAPLN2, GSTM5, HMCN2, DGKG, ULBP1, KRT16, SYPL2, HECW1, ATCAY, NEXN, F10, NLRP9, NT5C1A, LRCH2,
SPARC, SHISA9, RADIL, EFS, AK1, FOXC2, COX4I2, ARL4D, WSCD2, PHYHIP, NAALADL1, DAAM2, NPAS4, SERTM1, HSPB1, MAL, ARMCX1, LRRC24, CIDEC, ORM1, ITGA8, KRT14, ALDH1L2, GSTM1, ACTG2,
RSPO3, MLC1, CLDN5, SLC52A3, RTL8C, SLC6A2, PTX4, ZNF516, NT5E, KIAA1614, EBP, TIMP4, ST6GALNAC2, EFNB1, LEFTY2, GIPC2, YBX2, L1CAM, HOXD13, ANXA1, VSIG10L, ACOT2, VAMP5, SRPX, NYAP1,
MMP23B, GATM, UBXN10, GJD3, BRINP1, CLCNKB, SYNGR3, FOXO6, INSYN1, ALKAL1, FHL3, ZNF804A, LGALS12, CFD, CCN5, FBXL22, LDB3, RTL8B, NPY1R, MXRA7, INA, NUDT11, RERGL, SLC39A2, PTPRN,
AOC3, TLL1, LMO3, FAM107A, FAM50B, DSTN, SLC24A3, NPR1, MASP1, FLNC, CHST2, PGAM2, SFN, PLA2G2A, TUBAL3, PKIG, AARSD1, HSPB2, XIRP2, LSAMP, PRRX2, CHST3, RASL11B, GRXCR2, NTN1,
NXPE4, CSPG4, ANKRD33B, WFDC1, DNAJB5, OLFML2A, FBLL1, PAPSS2, MN1, TPM1, FGF6, RASD1, CKB, LRRC9, LTBP4, FEZ1, KLHL4, PLCL1, CCDC89, BOK, COL9A1, TSLP, WIPF3, CLU, MAOB,
SLC25A4, TMEM47, PITPNM3, RHBDL3, SOX18, CCN1, LIMS2, SPEG, BCL6B, RXRG, SOX17, SMIM10L2B, TNNC2, CX3CL1, SRF, CDH2, PLD5, GIPC3, HIC1, EDNRB, ENHO, SHC3, PTN, CLSTN2, ILDR2,
RASD2, GALNT9, TNFRSF10C, FGFBP1, EFHD1, GYPC, ISYNA1, MRGPRE, KCNC3, KCNG1, SMR3B, RFPL2, SPATC1L, ACTN2, TMEM35A, CCDC178, CDH22, CYS1, LAMA4, ATP2B4, CSRP2, CCDC107, FHL1, HAND2, HLF,
HCN4, PKHD1L1, FBXO2, DES, RUSC2, APOLD1, ADAMTS8, CRIP2, TIMP2, CAV2, FXYD6P3, HTR1B, TRNP1, MSX2, NUDT10, SAMD11, ITGA9, TEAD2, SELENOM, PCP4L1, MYH6, COL6A1, SLIT3, ADAMTS5, TGFB1I1,
CCK, SORBS2, TPPP3, RHOB, GDF6, NES, CACNA1H, ITIH3, AVPI1, GAS1, KLF10, RASIP1, SYNM, GDF7, ADCY5, GRIK3, ZCCHC24, GPR150, TGM4, CCDC3, OSR2, KIAA0408, CYB5R2, ATOH8, NDNF,
KY, ENO2, FRMD6, ACAN, JPH4, DUSP15, CA11, RIPPLY2, MALL, PTGS1, RFPL3, DIPK1C, ENPP6, TAGLN, SEMA3A, PGM5, CD177, CLIP3, CRYAB, ADGRG2, LRRC4B, EHD2, ULBP2, NLGN3, JUNB,
KANK2, RIMBP3C, PDGFD, CHGB, MAF, NCAM1, LINC02210-CRHR1, GNAL, RAB34, SGCB, POPDC2, EGFL7, TBX2, DCHS1, GPHA2, TUBA4A, DUSP2, CES1P1, RAI2, JAKMIP1, CNMD, DUSP26, SMOC1, CIB2, MAP1B,
PTGDS, SYT13, RCAN2, SH3BGR, MYOZ2, SDR9C7, SERPINA5, CAV1, LDHB, HOXC11, FNDC4, KLHL38, COPZ2, ARHGEF25, NR1D1, FNDC1, PRIMA1, RAB9B, TSPAN18, CLEC3B, GATA5, TMEM252, ECRG4, REEP1, ADH1C,
SLC18A2, CBX7, FABP3, FREM2, SERP2, SQLE, WFIKKN2, ABCG4, PLPP7, IFI27L1, GAL3ST3, HSPB7, PLA2G3, TBX22, GLIS1, GJC1, QSOX1, UPK1A, MAP3K20, MSMO1, POLR2M, EMP3, IFITM3, TMEM37, SNCG,
KCNK15, ALDOC, HSPB8, ANGPTL2, GPM6A, NANOS3, GJC2, DOK4, LOXL4, NDP, FZD10, SRD5A2, RASL11A, FAM162B, KCNJ8, NKAPL, FAM43A, ADAMTS1, DKK3, FOXI2, COL8A2, EDN2, NHLH2, BCAN, PARM1,
SHISA3, SPOCK3, MMRN1, POMC, MYADM, SCG2, TNFRSF10D, RFPL4AL1, CBLN4, KCNQ3, PTGER1, MCAM, ID4, ITIH5, IQSEC3, KRT9, KCNF1, SPHKAP, RBFOX3, RGS9BP, SLC2A5, MMP28, LIX1, RBM38, NACC2,
ATP6V0A4, COL4A6, ANKRD1, TMEM198, IRAG1, KHDC1, INMT, INSIG1, NOG, APOBEC3F, PDK4, SNAI2, LGI3, BMERB1, MARVELD1, ARHGAP20, UNC5D, STARD4, GRID1, NPR3, WFS1, HEPH, COL17A1, RALYL, MAGEL2,
FILIP1, SMIM10L1, VIT, HR, MYL9, HS3ST3A1, IL17B, SCARA3, MYZAP, CASQ1, PRNP, MEDAG, SCRN1, ADCY8, TMEM74, ORM2, PRSS35, DOCK3, TIMP3, HOXD11, CCN3, NTRK2, MYL6, RIIAD1, DIO3,
JAZF1, CNFN, CTF1, SLC8A2, ACKR3, EYA1, ACTB, RTN2, MARCO, PLIN4, ADGRL3, GADD45B, WNT11, MICALL1, SUSD5, NCS1, TCF15, TCEAL5, MAMLD1, HOXD12, CH25H, MUSTN1, PHLDA3, FZD7, PLN,
RIMBP3B, XKR4, RAB23, NCAM2, ISL2, TPM2, GDF5, CHRDL1, KLF2, KLHL30, CFC1B, UBE2QL1, PDLIM7, PNMA1, NUPR2, DPYSL3, PCP4, CALY, FBXO17, PRPH2, SCN2B, DBX2, ZNF853, EFEMP1, GPC6,
JPH2, GPR176, GAS6, MT2A, PNMA8A, ZBTB47, FADS2, HOXD10, MRAP2, OCA2, HHATL, HES5, SGCA, CD248, CCDC80, MYL2, SHISAL1, RAMP2, ANXA6, DPP6, ARTN, SBSPON, RBP1, CDKN1C, WFDC2,
IGFBP6, PPP1R14A, KLHL41, TMEM176B, NPY5R, ANXA2R, SLITRK6, HSPG2, COX7A1, PRELP, GNA15, DERL3, STC2, CSRP1, SAMD14, TENM3, LYNX1, CRHR1, SLURP2, PTCHD1, FOXI1, KBTBD13, STMN2, TEF, SACK1D,
MPZ, EGFLAM, MGST3, CNTFR, CCDC85A, HOXD9, VGLL1, EVX2, STOM, LY6G6D, GPR156, ELANE, SMTN, FXYD6, PTGIS, UMOD, KCNJ3, GCNT4, SSC5D, BFSP1, KRT17, NAT1, KCNMB1, ACTA1, SLC6A17,
CRIP1, TMIE, SLN, HSPB6, FERMT2, ACOT1, CACNA2D1, GLIS2, PLAAT5, HOXD8, CAPN6, CALD1, HPD, PI16, SOD3, PABPC4L, MYOZ1, NIPAL4, INSC, SERTM2, FOXF2, SPON1, UCHL1, HABP4, KLHL10,
CYP26B1, DRD2, IFI27L2, DACT1, TEX26, CCND2, MSRB3, PGAP4, APOBEC3B, CES1, FGF7, CLVS2, ZNF536, RTL8A, CFL2, PPIC, CLCNKA, ID3, RRAD, NR4A2, CMTM5, KIAA1210, OGN, MAP1LC3A, HOXD1,
MT1X, NPY2R, KIRREL1, SEMA3G, NEFM, VIPR2, CHST9, MFAP4, H1-1, TNMD, FAT3, LCN6, P2RX1, ADRA2C, RIMBP3, SOWAHA, ITGB3, SYN1, PRRT4, ADRA1A, APOBEC3H, FKBP1B, DPYS, MSMB, TP53INP2,
MRGPRF, MYH11, KNDC1, CKM, TNNC1, SMIM10L2A, TMEM151A, KCNH2, RAB38, GCOM1, ATP1A2, SLC45A1, NID1, GNAO1, ID1, SYNPO, PDZRN4, GPR20, JDP2, CTXN1, ADRA1B, LMOD1, ANKRD35, GPRC5B, C6,
TGFBR3L, TSPAN2, LRRC10B, RTL9, DRD1, PTGER2, EDNRA, NRP2, VGLL3, TUBB6, FZD2, PNMA8B, MGLL
